large ribosomal subunit rRNA binding
Escherichia coli K-12, Gene Ontology annotations

Binding to large ribosomal subunit RNA (LSU rRNA), a constituent of the large ribosomal subunit. In S. cerevisiae, this is the 25S rRNA.

Identifier: GO:0070180
Synonyms: 25S rRNA binding; LSU rRNA binding
Parent terms: is a rRNA binding
Aspect: molecular function
Evidence codes: IBA biological aspect of ancestor; IDA direct assay; IEA electronic annotation

Genes annotated directly (10):
- rplX (50S ribosomal subunit protein L24): enables, IDA PMID:4577133
- rplV (50S ribosomal subunit protein L22): enables, IDA PMID:2495985
- rplJ (50S ribosomal subunit protein L10): enables, IEA
- rplN (50S ribosomal subunit protein L14): enables, IDA PMID:7556101; IBA
- rplF (50S ribosomal subunit protein L6): enables, IDA PMID:9873002
- rplI (50S ribosomal subunit protein L9): enables, IDA PMID:386275; IDA PMID:8780779
- rplS (50S ribosomal subunit protein L19): enables, IDA PMID:1702198
- rplK (50S ribosomal subunit protein L11): enables, IBA; IEA
- rplM (50S ribosomal subunit protein L13): enables, IDA PMID:800986
- rplT (50S ribosomal subunit protein L20): enables, IDA PMID:800986
